Organism: Homo sapiens
Source: Rat Genome Database disease ontology annotations
Evidence codes: IAGP association of genotype and phenotype

Genes annotated directly (3):
- DNAJB2 (DnaJ heat shock protein family (Hsp40) member B2): IAGP from ClinVar PMID:24088041
- MME (membrane metalloendopeptidase): IAGP from ClinVar; IAGP from OMIM; IAGP from ClinVar PMID:15464186; 5 more
- SEC61A1 (SEC61 translocon subunit alpha 1): IAGP from ClinVar PMID:25741868

Disease: Charcot-Marie-Tooth disease axonal type 2T
A Charcot-Marie-Tooth disease type 2 that has material basis in homozygous or compound heterozygous mutation in the MME gene on chromosome 3q25.
Identifier: DOID:0110160
Synonyms: AR-CMT2T; Charcot-Marie-Tooth disease, axonal, autosomal recessive, type 2T; CHARCOT-MARIE-TOOTH DISEASE TYPE 2T; CHARCOT-MARIE-TOOTH NEUROPATHY, TYPE 2T; CMT2T; MME-RELATED AUTOSOMAL DOMINANT CHARCOT MARIE TOOTH DISEASE TYPE 2
Parent terms: is a Charcot-Marie-Tooth disease type 2; is a autosomal dominant disease; is a autosomal recessive disease
